Regulator: SP2 (Sp2 transcription factor)
Organism: Homo sapiens
Source: RegNetwork

Targets (267):
TIMM10, TRAF2, SCARNA2, MRPL12, MEGF8, NCBP3, YDJC, KDM4B, ZNF251, ARVCF, PMF1, ABHD2, ANKRD30BL, ABCB8, LRRC74B, ZBED8L, CYTH2, RBM25, SP1, MPV17L2, ZNF394, CAMTA1, MDC1, MAF1, HNRNPC,
KHSRP, RRN3, ISOC2, ACOT8, MAT2A, MACO1, POLR1H, ACAP2, CREB3, ZNF595, FLAD1, SNHG17, DCAF15, RNF5, ZNF687, SIN3A, PRICKLE4, ZNF787, KAT6B, SDF2L1, AK2, GPR108, ETFB, PFDN5, PRMT1,
CANX, ECD, TOMM40, GLI4, PROSER3, FBXO24, RNF216, UBE2J2, TBCCD1, PCBP2, SPHK2, YBX1, R3HCC1, COPS9, ZSCAN30, ARL14EP, CENPA, CCT7, MTOR, COG8, NDUFAF8, ZNF768, JRK, MYO7A, TOM1L2,
HBP1, TMEM160, PRKACA, RPS3A, TCERG1, ARHGEF1, ZNF271P, ERCC1, NKIRAS2, ZKSCAN4, PAPSS2, EIF2AK3, RPL18, CACYBP, RHOT2, EVI5L, FIRRM, MRPL20-AS1, ANKHD1-EIF4EBP3, THOC1, ZFTRAF1, RNF5P1, SNORD104, RANBP1, CD79A,
MDM4, ZKSCAN8, ADPRS, ANKRD16, YTHDF2, FRS3, PRPSAP1, TLN1, RPL36, BRIX1, P2RY8, DGCR8, LRRC47, CDIPT, PAXBP1, FAM133B, RFX1, SP2, TRIM41, TFB2M, RPL10, PSCA, ANKHD1, MMP9, ZKSCAN5,
H2AZ2, SNRPE, ZKSCAN1, ZNF3, UBXN6, ZSCAN12, ZSCAN26, SPSB3, DNMT3A, SNHG11, ZNF718, ZNF789, EPCIP-AS1, RRP8, TRA, STT3A, SCYL3, ZSCAN25, ZSWIM1, RBM15, MRPS33, PRADC1, ZSWIM4, HDGFL2, CIZ1,
CNOT3, RAB40C, ENSA, DCUN1D4, KDM1A, DNAJC7, CCDC116, ROCK1P1, LRCH4, THAP7, E2F1, DOLPP1, RPS7, AP2A1, KMT5C, TEPSIN, NOTUM, DHX8, CD14, HNRNPL, CD7, SH2B1, ZNF143, HSD17B2, EIF6,
ATG101, LRRC59, TMEM53, ZBTB3, UBE2Z, METTL18, ALKBH7, ZCCHC4, NCBP1, ILK, PSMB1, STIP1, PRPF18, DNMT3B, SLC25A42, TBPL1, PLP1, TRMT2A, CNOT8, PGBD2, NDUFB7, TMEM60, EEF1AKMT2, RAD1, SSRP1,
LBHD1, GATAD2A, SMARCD1, ZNF35, ZNF696, TANGO2, AKAP8L, CEACAM1, G3BP1, POLQ, SLC39A5, SH3GL1, TUBB, ZNF16, PWWP2A, RPS20, PHTF2, MRPS10, CDIPTOSP, AGPAT1, DNM2, CRLF1, RAB5B, ARMH1, TUFM,
NLE1, SULT2A1, ATP5F1B, NUBP2, OSBP, COPS4, DIDO1, DCAF7, CIPC, SLC9A1, CCNL2, NECAP2, GNAZ, ASPSCR1, NFE2L1, NIP7, RABGGTA, DUSP12, ZNF598, POLR1HASP, TRIM52, TUBB4B, BPGM, EIF3G, UQCC3,
NFATC2IP, ADRM1, SPATC1L, SRRM3, DRC3, ZSWIM3, EBI3, ERBB3, COX7A2, GGTLC2, CNST, XTBD1, RAB11B, FBH1, NAIF1, RINT1, SHARPIN
